Organism: Homo sapiens
Source: miEAA, NPInter mature

microRNAs (1):
hsa-miR-106a-3p

microRNA set: RP1-71L16.2
